# PHD1 (Phd1p)

Organism: Saccharomyces cerevisiae
Source: TFLink, small- and large-scale evidence

Targets (636):
STP4 TRM13 YTA6 SYG1 ZWF1 PRB1 HNT1 PHO89 RPS30A IRC15 RPS22A BCY1 RPL29 GAT2 SEC8 RPS21B ATR1 YAH1 RPS10A FRE4 PLB1 ISU2 NUP1 AIR1 EFB1
MEK1 ARC35 PCL2 ISF1 RPA14 MIG3 RPS3 SND1 CLN2 PAC2 HAP4 TEM1 SRL1 VAM3 STE12 RHO3 CCW12 RPS5 CIN4 PAU22 HIS1 RXT3 FKS3 FAB1 VPS54
PAU10 UME6 PAN6 FUN26 PHD1 UBI4 SOK2 VHR1 CDC40 SYC1 ERR2 CWP2 SAG1 RPL24A DPM1 MCA1 USV1 STR3 PTK2 LEU1 RPS9A CCT6 VTC3 ACA1 IGD1
RPL33B RSF2 RPL41A MGA1 KAR4 IFA38 AHP1 VPS30 RIM11 FCF2 SPP2 AMN1 ECM1 UBP7 DDI3 NDT80 HXT6 MF(ALPHA)2 YRF1-7 SPO20 HSP150 CRH1 DUG1 TOS6 RPL25
YBT1 HHO1 FLO11 BUD31 ICS2 RPL35A RPL4B CAF20 ABP140 CCW14 IXR1 JHD2 SDS23 NHX1 SNC2 TPO4 RRN10 LHS1 MKK1 TIP20 NCP1 SNQ2 RPL27A EMC1 HOG1
GRX7 CAM1 AYT1 RPS4A PDR10 RPS10B PCL8 TOS2 CLN1 MFA1 SNF6 MCM7 UTR2 TIF34 ZRG8 PRY2 PDR16 FLO10 ATS1 HXT2 ICY1 MSG5 DIA3 CIS3 MET3
OAC1 TIM23 AGA1 PRM9 RPB10 AQY2 MET17 TDA8 PTC5 SWH1 ICP55 RPL37B SNA2 SRM1 TAF1 COX23 SKS1 VMA16 YHK8 SMT3 HIP1 CYC8 SSA1 RPL39 YHP1
ACT1 SIM1 FRE7 RKM5 HMRA1 SPI1 SBH2 ALD2 TDH3 GAC1 EXG2 TOS1 MOT3 GDS1 ARO4 CRC1 RPS1A MSN4 PTP3 RPS26B GAS3 RPL2A ARG1 CSM2 FLO9
ATP18 FLO1 GIP2 RMI1 PRM5 HMO1 HXT14 ATP8 KTR1 PAU6 PHO81 VRG4 LPD1 BSC1 GTT3 YAP6 LYS1 CRG1 MNN1 SIT4 TDH2 MSC6 HMG1 EFT1 SRT1
IME1 RAD53 OXP1 TIS11 SOR1 LEU2 HSL1 COS4 SAM2 AGA2 DLD1 FYV6 XRS2 DDP1 SCT1 TFC4 TDA4 SET5 RGS2 MEP2 RPS6A PMP2 PCL1 CYC7 GEP7
GUK1 FTR1 RPS29B RKI1 AGP3 SPO71 RIM20 DOT5 AYR1 LAS17 LDS2 REE1 IRA2 PAU16 ADH7 DAT1 RBD2 NOP10 LSC1 APS2 ECL1 RPL34A CPR1 PAR32 DDR2
FIT3 SCW10 VAN1 GPA2 GAS2 GID8 MRPL15 LSM5 TEF1 MDH2 FMS1 ERG5 DIM1 PGI1 API2 RPL12A BAP2 WSC4 IMA3 DSF1 TY3B-I PTR2 GLY1 GIC2 ZIP1
MST28 PAU20 YSY6 ARL1 RPL4A IME2 ARR3 POG1 DBP8 ZEO1 HXT11 CDC19 ATO3 PPG1 SOL2 HPA3 AFT1 IES5 STB4 ADI1 RPL5 THI11 LSM4 ADH1 RPN10
TYE7 RPS15 PSA1 URA1 SAK1 SAP4 CTK3 FUS1 RPL43B RCN2 MDM30 KRE33 RPI1 PGA3 GRX6 MSS4 SRV2 HXT3 HLR1 SED1 MATALPHA1 RPL8A ZUO1 IKI1 ALD5
NDE1 LGE1 PET54 IOC4 IZH3 ELO3 GDT1 GPD1 RPS30B MPT5 PTC6 PRE7 HMLALPHA1 PDS5 YIF1 ICT1 TMA10 BLI1 OXA1 RPL31A ARN1 PIR5 SAD1 BAT2 NOP16
TIM13 DFG16 KCC4 STE2 STE6 ERV41 RPL15B MOT1 DIP5 TOS8 SOR2 STI1 RPL37A GPA1 QCR6 KRE1 SPS4 GEP3 STO1 GDH1 PAU14 AKR2 TUB1 STE3 OCA5
PET9 SIR1 NCA3 HCM1 SIT1 SPO73 KTI12 NSG1 OST3 PTK1 RRD1 MIT1 PRY1 COS3 RPB4 HMS1 SSU1 DAS1 TIR3 MET6 EPT1 APE1 ISU1 ATG29 PET122
PSO2 HXT9 THO1 AIM29 ORC6 TDH1 MSB2 YEF1 NAP1 SOL4 PUS9 RCK1 APT2 RPL33A POR1 NOP8 ASK10 UTH1 TAF3 TAT1 SYN8 RAD54 FRE1 TIM10 SGA1
DLD3 ARN2 SPO23 HXT12 SNA3 RPS4B SUR2 UFD2 LSM2 PRR2 ASF1 PNS1 FET4 GRE2 RNR4 HXT13 KNH1 YRF1-2 HPT1 UBC4 MRS1 COT1 RPL8B NMA1 BUD9
NRT1 NOP19 RPE1 SPC2 SMP1 BAR1 SET4 PXR1 ERG11 GIR2 YLF2 TIR1 WTM2 LAP2 ATG39 MDY2 GPP2 SFG1 RGI2 CRR1 PRP16 CYS3 NIS1 CLN3 TPO1
BUD27 TIM50 MTC2 GNP1 TY3A-G FUI1 AGP1 VPS15 SWI4 GPP1 TIF1 GSY1 CTH1 EDC2 GIT1 RPS7A RAS1 MCH2 LPX1 HXT16 HEK2 CHS7 TUB2 RPL30 RPL42A
ANP1 RPC10 FIT2 YGK3 IES6 ENV9 SPB1 EXO5 TSC10 TIR2 NAN1 RSB1 RPL35B CYC3 DIG1 PDR11 FMP48 RHO5 CIN5 RIM4 SDH7 CPA1 GID7 MF(ALPHA)1 PMT2
CHO1 TSR1 ROY1 UBX7 COS1 SUT1 WTM1 SWD2 MEH1 GET2 TOM7 CHD1 PPN1 DSK2 TIR4 DPS1 PHO85 ACC1 APL5 PRM1 THI73 NOP15 CUP9 HER1 THR1
ERG6 SWI1 INH1 PRY3 YAK1 YJR084W SVS1 HXT15 UBX6 MET14 PIR1 SRB2 RPL42B HXT7 BAT1 IMA4 CAJ1 RPL3 VTH1 RAD16 AAP1 GLC3 LYS14 DIC1 ERG13
HOR7 LYS21 CBF2 PUT1 SCW4 ADE3 GTB1 FAA3 ERV29 HAP2 TIP1 KEL2 MCT1 ADH2 KAP120 FLO5 ERG25 RPP2A PYK2 UTR4 PDR12 FSH3 RPP0 RPS6B PMT5
CCW22 TEC1 KAE1 ORT1 XBP1 URA4 ERG2 RPS1B RIB4 BFA1 TOS3
